Organism: Homo sapiens
Source: Enrichr library PhenGenI Association 2021
Set type: genes mapped to variants associated with a trait
Resource: https://www.ncbi.nlm.nih.gov/gap/phegeni

Genes (39):
- AJAP1 (adherens junctions associated protein 1)
- ARHGAP44 (Rho GTPase activating protein 44)
- ASB1 (ankyrin repeat and SOCS box containing 1)
- CARD6 (caspase recruitment domain family member 6)
- CDH4 (cadherin 4)
- CHORDC2P (cysteine and histidine rich domain containing 2, pseudogene)
- CRHR1 (corticotropin releasing hormone receptor 1)
- EBF2 (EBF transcription factor 2)
- EDN1 (endothelin 1)
- ELOVL7 (ELOVL fatty acid elongase 7)
- ENY2 (ENY2 transcription and export complex 2 subunit)
- FBN2 (fibrillin 2)
- FBXO47 (F-box protein 47)
- FOXL1 (forkhead box L1)
- FOXN3-AS2 (FOXN3 antisense RNA 2)
- HMGN2P33 (high mobility group nucleosomal binding domain 2 pseudogene 33)
- HS3ST2 (heparan sulfate-glucosamine 3-sulfotransferase 2)
- LINC00906 (long independently transcribed non-coding RNA 906)
- LINC01134 (long independently transcribed non-coding RNA 1134)
- LMX1B (LIM homeobox transcription factor 1 beta)
- LOXL4 (lysyl oxidase like 4)
- MDGA2 (MAM domain containing glycosylphosphatidylinositol anchor 2)
- PKHD1L1 (PKHD1 like 1)
- PPP2R2A (protein phosphatase 2 regulatory subunit Balpha)
- PYROXD2 (pyridine nucleotide-disulphide oxidoreductase domain 2)
- RASGRP3 (RAS guanyl releasing protein 3)
- RNA5SP32
- RPL15P3 (ribosomal protein L15 pseudogene 3)
- RPL18AP17 (ribosomal protein L18a pseudogene 17)
- RPL23AP76 (ribosomal protein L23a pseudogene 76)
- RPL39P30 (ribosomal protein L39 pseudogene 30)
- RPS18P12 (ribosomal protein S18 pseudogene 12)
- RREB1 (ras responsive element binding protein 1)
- SLC25A1P5 (solute carrier family 25 member 1 pseudogene 5)
- SLC28A3 (solute carrier family 28 member 3)
- THSD7B (thrombospondin type 1 domain containing 7B)
- USP31 (ubiquitin specific peptidase 31)
- WNT3 (Wnt family member 3)
- XDH (xanthine dehydrogenase)

Gene list: Multiple System Atrophy
